Disease: favism
Species: Homo sapiens
Database: Rat Genome Database disease ontology annotations
Description: A glucosephosphate dehydrogenase deficiency characterized by a hemolytic reaction to consumption of broad beans.
Identifier: DOID:13628
Synonyms: Favisms; nonspherocytic hemolytic anemia due to G6PD deficiency
Parent terms: is a X-linked monogenic disease; is a congenital nonspherocytic hemolytic anemia; is a glucosephosphate dehydrogenase deficiency; is a Plant Poisoning; is a Foodborne Diseases
Evidence codes: EXP inferred from experiment; IAGP association of genotype and phenotype; ISS sequence or structural similarity

Genes annotated directly (2):
- CASK (calcium/calmodulin dependent serine protein kinase): IAGP from ClinVar PMID:25741868
- G6PD (glucose-6-phosphate dehydrogenase): EXP from CTD PMID:12028056; IAGP from ClinVar; IAGP from ClinVar PMID:1008056; 89 more
